WRNIP1
Homo sapiens, miEAA, miRTarBase mature

microRNAs (3):
- hsa-miR-32-5p
- hsa-miR-92a-3p
- hsa-miR-92b-3p
